# prefoldin complex

Organism: Candida albicans SC5314
Source: Gene Ontology annotations
Aspect: cellular component
Evidence codes: IBA biological aspect of ancestor; IEA electronic annotation

A multisubunit chaperone that is capable of delivering unfolded proteins to cytosolic chaperonin, which it acts as a cofactor for. In humans, the complex is a heterohexamer of two PFD-alpha and four PFD-beta type subunits. In Saccharomyces cerevisiae, it also acts in the nucleus to regulate the rate of elongation by RNA polymerase II via a direct effect on histone dynamics.

Genes annotated directly (1):
- CAALFM_C502010CA (uncharacterized protein): part of, IEA

Genes annotated directly: part of, IBA (4):
- CAALFM_C305120CA (tubulin-binding prefolding complex subunit)
- CAALFM_C405860WA (tubulin-binding prefolding complex subunit)
- GIM5 (Gim5p)
- YKE2 (tubulin-binding prefolding complex subunit)

Identifier: GO:0016272
Parent terms: is a protein-containing complex
